# membrane invagination

Organism: Homo sapiens
Source: Harmonizome dataset GO Biological Process Annotations 2025
Set type: biological process
Association: gene-biological process associations from curated gene annotations
Measurement: association by literature curation

The infolding of a membrane, resulting in formation of a vesicle. (Gene Ontology, GO_0010324)

Genes (7):
HGS FNBP1L SNX3 SMURF1 CHMP2A FCHO2 CHMP4B

Link: http://amigo.geneontology.org/amigo/term/GO:0010324
